5-oxoprolinase (ATP-hydrolyzing) activity
Rattus norvegicus, Gene Ontology annotations

Catalysis of the reaction: 5-oxo-L-proline + ATP + 2 H2O = L-glutamate + ADP + 2 H+ + phosphate.

Identifier: GO:0017168
Parent terms: is a hydrolase activity, acting on carbon-nitrogen (but not peptide) bonds, in cyclic amides
Aspect: molecular function
Evidence codes: IBA biological aspect of ancestor; IEA electronic annotation; ISS sequence or structural similarity

Genes annotated directly (1):
- Oplah (5-oxoprolinase (ATP-hydrolysing)): enables, IEA; ISS; IBA
